microRNA set: inflammatory response
Species: Mus musculus
Database: miEAA, miRPathDB GO Biological process mature

microRNAs (2):
- mmu-miR-1948-3p
- mmu-miR-378a-3p
